GO term: amylin receptor signaling pathway
Species: Homo sapiens
Database: Gene Ontology annotations
Description: A G protein-coupled receptor signaling pathway initiated by amylin binding to its receptor on the surface of a target cell, and ending with the regulation of a downstream cellular process.
Identifier: GO:0097647
Synonyms: amilyn receptor signalling pathway
Parent terms: is a calcitonin family receptor signaling pathway
Child terms with annotated genes: amylin receptor 1 signaling pathway (4); amylin receptor 2 signaling pathway (4); amylin receptor 3 signaling pathway (3)
Aspect: biological process
Evidence codes: IDA direct assay; IEA electronic annotation; IGI genetic interaction; ISS sequence or structural similarity

Genes annotated directly (4):
- CALCR (calcitonin receptor): involved in, IDA PMID:14722252; IGI with RAMP1, CALCA PMID:22500019; IDA PMID:35324283
- IAPP (islet amyloid polypeptide): involved in, IGI with RAMP3, CALCR PMID:22500019; IDA PMID:35324283; ISS; IEA
- RAMP1 (receptor activity modifying protein 1): involved in, IDA PMID:14722252
- RAMP3 (receptor activity modifying protein 3): involved in, IGI with CALCA, IAPP PMID:22500019

Complexes and other annotated entities (2):
- Amylin receptor 3 complex: involved in, IGI with ComplexPortal:CPX-1134 PMID:22500019
- Amyloid-beta protein 42 oligomeric complex: involved in, IGI with RAMP3, CALCR PMID:22500019

Further genes annotated to more specific terms (2):
CALCA RAMP2
